Compound: Pyrimidinone 8
Species: Homo sapiens
Database: Probes & Drugs

Targets (6):
- AMPC: biochemical pActivity 4.55
- TP53 (tumor protein p53): biochemical pActivity 4.5
- LMNA (lamin A/C): biochemical pActivity 4.45
- CYP1A2 (cytochrome P450 family 1 subfamily A member 2): biochemical pActivity 4.7
- SLC11A2 (solute carrier family 11 member 2): cellular pActivity 4.85
- RORC (RAR related orphan receptor C): biochemical pActivity 5.65
